# endometriosis of pelvic peritoneum

Organism: Rattus norvegicus
Source: Rat Genome Database disease ontology annotations
Evidence codes: ISO sequence orthology

A female reproductive system disease characterized by the growth of endometrial tissue that is located in the pelvic peritoneum.

Genes annotated directly (1):
- Cd68 (Cd68 molecule): ISO PMID:19136478

Identifier: DOID:11429
Parent terms: is a endometriosis
